choline dehydrogenase activity
Sus scrofa, Gene Ontology annotations

Catalysis of the reaction: A + choline = AH(2) + betaine aldehyde.

Identifier: GO:0008812
Parent terms: is a oxidoreductase activity, acting on CH-OH group of donors
Aspect: molecular function
Evidence codes: IBA biological aspect of ancestor; IEA electronic annotation

Genes annotated directly (1):
- CHDH (choline dehydrogenase): enables, IEA; IBA
